# Adipose-L1-Endometrial

Organism: Homo sapiens
Source: Enrichr library Azimuth 2023
Set type: marker genes of a cell type
Resource: https://azimuth.hubmapconsortium.org/

Genes (9):
- TSHZ2 (teashirt zinc finger homeobox 2)
- MEIS1 (Meis homeobox 1)
- AC012404.1
- PAPPA (pappalysin 1)
- RORA (RAR related orphan receptor A)
- DPP6 (dipeptidyl peptidase like 6)
- SYT1 (synaptotagmin 1)
- PRLR (prolactin receptor)
- CNTN4 (contactin 4)
